# Defective TCN2 causes hereditary megaloblastic anemia

Organism: Homo sapiens
Source: Harmonizome dataset Reactome Pathways 2014
Set type: pathway

Genes (87):
PDZD11, NAMPT, COASY, SLC19A2, SLC5A6, NADK, PANK3, PRSS1, MTR, SLC23A1, SLC46A1, CBLIF, DHFR2, MTRR, CYP8B1, CYB5A, SLC25A32, SHMT1, PC, MMAB, CD320, LMBRD1, ENPP1, THTPA, MCCC1,
NMNAT1, BTD, AMN, DHFR, MMAA, SLC23A2, SLC2A3, FASN, MOCOS, TCN1, ABCC1, PANK4, CUBN, NADSYN1, ACACB, GSTO1, MOCS1, PCCA, MOCS2, SLC25A16, PPCS, ACP5, MMACHC, TPK1, CYB5R3,
NMNAT3, PRSS3, GPHN, HLCS, CTRB2, AASDHPPT, SLC2A1, PDXK, GSTO2, PTGS2, SLC52A3, PPCDC, MCCC2, RFK, MMADHC, FPGS, NAPRT, MOCS3, FLAD1, QPRT, NFS1, TCN2, PANK2, SLC19A3, MMUT,
PTGIS, CTRB1, NMNAT2, PNPO, PCCB, ABCD4, MTHFD1, PANK1, ACACA, AOX1, SLC19A1, MTHFR

Link: http://www.reactome.org/PathwayBrowser/#/R-HSA-3359454
